# MP_ABNORMAL_GRANULOSA_CELL_MORPHOLOGY

Organism: Mus musculus
Source: MSigDB 2026.2.Mm, Mammalian Phenotype Ontology

any structural anomaly of a supporting cell for the developing female gamete in the ovary of mammals; granulosa cells form a single layer around the mammalian oocyte in the primordial ovarian follicle and advance to form a multilayered cumulus oophorus surrounding the ovum in the Graafian follicle

Members (20):
- Cdkn1b (cyclin dependent kinase inhibitor 1B)
- Esr2 (estrogen receptor 2 (beta))
- Wt1 (WT1 transcription factor)
- Zp1 (zona pellucida glycoprotein 1)
- Nlrp2 (NLR family, pyrin domain containing 2)
- Casp3 (caspase 3)
- Prop1 (paired like homeodomain factor 1)
- Ptx3 (pentraxin related gene)
- Gja1 (gap junction protein, alpha 1)
- Zp3 (zona pellucida glycoprotein 3)
- Fads2 (fatty acid desaturase 2)
- Hmmr (hyaluronan mediated motility receptor (RHAMM))
- Npc1 (NPC intracellular cholesterol transporter 1)
- Fshr (follicle stimulating hormone receptor)
- Gas2 (growth arrest specific 2)
- Fmr1 (fragile X messenger ribonucleoprotein 1)
- Zp2 (zona pellucida glycoprotein 2)
- Fhl2 (four and a half LIM domains 2)
- Clpp (caseinolytic mitochondrial matrix peptidase proteolytic subunit)
- Mex3b (mex3 RNA binding family member B)

Exact source: MP:0008868
